# negative regulation of Wnt protein secretion

Organism: Homo sapiens
Source: Gene Ontology annotations
Aspect: biological process
Evidence codes: IMP mutant phenotype

Any process that stops, prevents, or reduces the frequency, rate or extent of the controlled release of a Wnt protein from a cell.

Genes annotated directly (1):
- OPRM1 (opioid receptor mu 1): involved in, IMP PMID:20214800

Identifier: GO:0061358
Parent terms: is a negative regulation of cell communication; is a negative regulation of signaling; is a negative regulation of protein secretion; is a regulation of Wnt protein secretion
Regulates: negatively regulates Wnt protein secretion
